Organism: Saccharomyces cerevisiae S288C
Source: Saccharomyces Genome Database phenotype annotations

Genes whose perturbation gives this phenotype (14):
- ADF1 (Adf1p): null, classical genetics, resistant to NaAsO2 PMID:18394190
- AIP1 (Aip1p): null, classical genetics, resistant to NaAsO2 PMID:18394190
- ECM1 (Ecm1p): null, classical genetics, resistant to NaAsO2 PMID:18394190
- ERV41 (Erv41p): null, classical genetics, resistant to NaAsO2 PMID:18394190
- ERV46 (retrograde cargo receptor ERV46): null, classical genetics, resistant to NaAsO2 PMID:18394190
- HMO1 (Hmo1p): null, classical genetics, resistant to NaAsO2 PMID:18394190
- MUD1 (Mud1p): null, classical genetics, resistant to NaAsO2 PMID:18394190
- POG1 (Pog1p): null, classical genetics, resistant to NaAsO2 PMID:18394190
- SHB17 (sedoheptulose-bisphosphatase): null, classical genetics, resistant to NaAsO2 PMID:18394190
- SIF2 (Sif2p): null, classical genetics, resistant to NaAsO2 PMID:18394190
- SIS2 (phosphopantothenoylcysteine decarboxylase complex subunit SIS2): null, classical genetics, resistant to NaAsO2 PMID:18394190
- SMF1 (divalent metal ion transporter SMF1): null, classical genetics, resistant to NaAsO2 PMID:18394190
- VTC1 (Vtc1p): null, classical genetics, resistant to NaAsO2 PMID:18394190
- VTC4 (Vtc4p): null, classical genetics, resistant to NaAsO2 PMID:18394190

Phenotype: metal resistance: increased (arsenite ion)
Parent terms: is a metal resistance: increased
